GO term: BRE1 E3 ubiquitin ligase complex
Species: Bos taurus
Database: Gene Ontology annotations
Description: A homodimeric protein complex composed of the E3 ubiquitin-protein ligase BRE1. Plays a role in regulating association of RNA polymerase II with active genes.
Identifier: GO:1990352
Synonyms: BRE1 E3 ubiquitin-protein ligase complex; BRE1 oligomer
Parent terms: is a ubiquitin ligase complex
Aspect: cellular component
Evidence codes: IEA electronic annotation

Genes annotated directly (1):
- RNF40 (ring finger protein 40): part of, IEA
